# protein-disulfide reductase [NAD(P)H] activity

Organism: Saccharomyces cerevisiae S288C
Source: Gene Ontology annotations
Aspect: molecular function
Evidence codes: IDA direct assay

Catalysis of the reaction: protein-dithiol + NAD(P)+ = protein-disulfide + NAD(P)H + H+.

Shown not to apply (1):
- PGK1 (phosphoglycerate kinase): enables, IDA PMID:11130727

Further genes annotated to more specific terms (2):
- TRR1 (thioredoxin-disulfide reductase TRR1)
- TRR2 (thioredoxin-disulfide reductase TRR2)

Identifier: GO:0047134
Synonyms: protein disulfide reductase (NAD(P)H) activity; protein-disulfide reductase (NAD(P)) activity
Parent terms: is a protein-disulfide reductase activity; is a oxidoreductase activity, acting on a sulfur group of donors, NAD(P) as acceptor
Child terms with annotated genes: thioredoxin-disulfide reductase (NADPH) activity (2)
